hindbrain morphogenesis
Rattus norvegicus, Gene Ontology annotations

The process in which the anatomical structure of the hindbrain is generated and organized. The hindbrain is the region consisting of the medulla, pons and cerebellum. Areas of the hindbrain control motor and autonomic functions.

Identifier: GO:0021575
Parent terms: is a anatomical structure morphogenesis; part of hindbrain development
Child terms with annotated genes: hindbrain formation (1); hindbrain structural organization (2); cerebellum morphogenesis (60)
Aspect: biological process
Evidence codes: ISO sequence orthology

Genes annotated directly: acts upstream of or within, ISO (4):
Dlc1, Gsx2, Hes1, Hes3

Further genes annotated to more specific terms (60):
- Abl1 (ABL proto-oncogene 1, non-receptor tyrosine kinase)
- Abl2 (ABL proto-oncogene 2, non-receptor tyrosine kinase)
- Agtpbp1 (ATP/GTP binding carboxypeptidase 1)
- Atp2b2 (ATPase plasma membrane Ca2+ transporting 2)
- Atp7a (ATPase copper transporting alpha)
- Atxn2 (ataxin 2)
- Cacna1a (calcium voltage-gated channel subunit alpha1 A)
- Cbln1 (cerebellin 1 precursor)
- Cbs (cystathionine beta synthase)
- Ccdc134 (coiled-coil domain containing 134)
- Cdk5 (cyclin-dependent kinase 5)
- Cend1 (cell cycle exit and neuronal differentiation 1)
- Cntnap2 (contactin associated protein 2)
- Comt (catechol-O-methyltransferase)
- Coq8b (coenzyme Q8B)
- Dab1 (DAB adaptor protein 1)
- Dll1 (delta like canonical Notch ligand 1)
- Faim2 (Fas apoptotic inhibitory molecule 2)
- Foxp2 (forkhead box P2)
- Gas1 (growth arrest-specific 1)
- Gba1 (glucosylceramidase beta 1)
- Gli1 (GLI family zinc finger 1)
- Gli2 (GLI family zinc finger 2)
- Gnpat (glyceronephosphate O-acyltransferase)
- Grid2 (glutamate ionotropic receptor delta type subunit 2)
- Herc1 (HECT and RLD domain containing E3 ubiquitin protein ligase family member 1)
- Hspa5 (heat shock protein family A (Hsp70) member 5)
- Kif14 (kinesin family member 14)
- Kndc1 (kinase non-catalytic C-lobe domain containing 1)
- Ldb1 (LIM domain binding 1)
- Lhx1 (LIM homeobox 1)
- Lhx5 (LIM homeobox 5)
- Lmx1b (LIM homeobox transcription factor 1 beta)
- Lrp6 (LDL receptor related protein 6)
- Map2k1 (mitogen activated protein kinase kinase 1)
- Mtpn (myotrophin)
- Nfix (nuclear factor I X)
- Nrxn1 (neurexin 1)
- Ophn1 (oligophrenin 1)
- Pcnt (pericentrin)
- Prox1 (prospero homeobox 1)
- Psap (prosaposin)
- Ptpn11 (protein tyrosine phosphatase, non-receptor type 11)
- Rfx4 (regulatory factor X4)
- Rora (RAR-related orphan receptor A)
- Serpine2 (serpin family E member 2)
- Skor2 (SKI family transcriptional corepressor 2)
- Slc25a46 (solute carrier family 25, member 46)
- Smo (smoothened, frizzled class receptor)
- Top2a (DNA topoisomerase II alpha)
- Trnp1 (TMF1-regulated nuclear protein 1)
- Ttc21b (tetratricopeptide repeat domain 21B)
- Ttll1 (TTL family tubulin polyglutamylase complex subunit L1)
- Tuba1a (tubulin, alpha 1A)
- Ulk1 (unc-51 like autophagy activating kinase 1)
- Usp9x (ubiquitin specific peptidase 9, X-linked)
- Whrn (whirlin)
- Wnt1 (Wnt family member 1)
- Wnt7a (Wnt family member 7A)
- Zfp365 (zinc finger protein 365)
